Organism: Mus musculus
Source: MSigDB 2026.2.Mm, GO biological process

Members (7):
- Sox10 (SRY (sex determining region Y)-box 10)
- Cers2 (ceramide synthase 2)
- Fas (Fas cell surface death receptor)
- Rnf10 (ring finger protein 10)
- Dicer1 (dicer 1, ribonuclease type III)
- Ski (ski proto-oncogene)
- Ascl2 (achaete-scute family bHLH transcription factor 2)

Set: GOBP_NEGATIVE_REGULATION_OF_SCHWANN_CELL_PROLIFERATION
negative regulation of Schwann cell proliferation
Exact source: GO:0010626
